# Peak expiratory flow 3064 raw

Organism: Homo sapiens
Source: Enrichr library UK Biobank GWAS v1
Set type: genes mapped to variants associated with a trait
Resource: https://www.ukbiobank.ac.uk/tag/gwas/

Genes (204):
CHRM3, RREB1, BTN3A2, FIG4, TBX5, HMGA2, GMDS, TPRA1, CCND2, PRICKLE2, AIF1, MICAL1, XRCC1, ANP32B, IGF2BP2-AS1, MLLT6, CA14, ESR1, MAP2K4, ADGRG6, ANAPC10, CYTL1, HDX, SLC17A3, PKD1,
FLOT1, TCF21, MGA, ZIC3, THSD4, PRL, CNKSR3, STC2, MTCL1, SCAI, RPL13, CRHR1, VDR, EPOP, SERPINA1, HMGN2, TGFB2, MICA, TUBB, ASTN2, HORMAD2, CACFD1, MRTFB, HLA-A, TRPV4,
MTMR8, HLA-DQA2, FAF1, RARB, ADAMTS13, CITED2, NFIC, CAMKMT, LCORL, RDH14, SNX3, GSDMC, H2BC17, SH3GL3, TULP4, KHDRBS2, PDE3A, UST, XIAP, RSPO1, DYSF, NPNT, ADAMTS10, SLC17A1, MDM4,
OSR1, WWOX, GLCE, AR, NKX6-1, PPP6R3, AMER1, LPAR4, EDA2R, PRRT1, RBBP7, BBS7, ERI1, PHF21A, RP1L1, TP53INP2, ARL17B, SPATA31D1, HAPLN1, BOK, SPIN4, ARHGAP15, HLA-DQB1, BBS1, RPS10-NUDT3,
DNAH10, GLIS3, ASAP2, TTLL8, EFEMP1, ADAM19, CARNS1, OR14J1, LAPTM5, BMP4, CSK, WWP2, ANKS1A, NT5C2, LOXL1, TXLNG, CDKN2C, SLC26A9, ELAVL2, NCOA1, BLK, LRRN2, PPT2, SCAND3, RND3,
VAPA, ZEB2, SETDB1, KCNRG, DDR1, NSF, PRKCA, CCNL2, LINC01600, ASPSCR1, MMS22L, NOG, ACAN, BTBD1, TRIM31, CAPZB, EYS, MAS1L, NR2F1, GDF5, ADAMTS17, ERC2, AKR1C2, KLHL29, ZSWIM6,
H1-5, NCMAP, OPHN1, SUZ12, JCAD, ZNF462, COX14, ZC3H12B, ANK3, DCAF12L2, THADA, SURF6, PAX2, FOXO3, CCDC91, CDC123, STOML1, FAM171A1, NCOA6, AGER, HTR4, HOXB2, CEBPB, LRFN4, HMGA1,
SDC2, PABPC4, SPINK2, MSN, MSRA, HHIP, TASP1, ALX1, SSH2, KANSL1, PTPDC1, IGF1, PCLO, BTN2A1, DST, MECOM, H2BC11, ARMC12, RNF32-DT, MICU1, HLA-C, ZZZ3, POM121L2, KDM2A, ARMC2,
ZFAT, MSRB3, WNT3, NEMP2
